# Hennekam Lymphangiectasia-Lymphedema Syndrome 2

Organism: Homo sapiens
Source: Rat Genome Database disease ontology annotations
Evidence codes: IAGP association of genotype and phenotype

Genes annotated directly (1):
- FAT4 (FAT atypical cadherin 4): IAGP from ClinVar; IAGP from OMIM; IAGP from ClinVar PMID:25741868

Identifier: DOID:9001947
Synonyms: HKLLS2
Parent terms: is a Hennekam syndrome
